microRNA set: CD4 receptor binding (GO:0042609)
Species: Mus musculus
Database: miEAA, GO Annotations indirect mature

microRNAs (14):
- mmu-miR-1194
- mmu-miR-1195
- mmu-miR-129-5p
- mmu-miR-15a-5p
- mmu-miR-210-3p
- mmu-miR-301b-3p
- mmu-miR-3089-5p
- mmu-miR-3093-5p
- mmu-miR-3110-5p
- mmu-miR-421-3p
- mmu-miR-5108
- mmu-miR-5125
- mmu-miR-669c-5p
- mmu-miR-669n
